Early plasma cell, Pancreas
Mus musculus, CellMarker 2.0

Papers: Loss of Rnf43 Accelerates Kras-Mediated Neoplasia and Remodels the Tumor Immune Microenvironment in Pancreatic Adenocarcinoma. Gastroenterology 2022 (PMID 34973294)
Tissue: Pancreas
Condition: normal

Marker genes (2):
- Jchain (immunoglobulin joining chain): experiment (PMID 34973294)
- Ighm (immunoglobulin heavy constant mu): experiment (PMID 34973294)
